POLR2AphosphoS5 endothelial cell of umbilical vein hg19
Homo sapiens, Enrichr library ENCODE TF ChIP-seq 2015

Set type: target genes near binding peaks of a transcription factor in ChIP experiments
Resource: http://genome.ucsc.edu/ENCODE/downloads.html

Genes (1276):
POLG, FOXN3, STEAP3, VPS33B, PIAS2, COQ10B, CHAF1B, NUP35, SLC35A3, GEMIN2, SELENOT, PIGH, TMEM115, TMEM135, GDPD1, GRB10, SCG5, PTPN23, SKA3, MIR4674, QNG1, DHRS1, ERICH1, LOC100507240, TRIP4,
APLF, ADPRM, TTC28-AS1, BCL2L2-PABPN1, RPS16, PGAP2, ANGPTL2, MUL1, SMOX, FAM8A1, H2AJ, PSTPIP2, GPR108, ZNF205, NGLY1, LOC155060, PACRGL, METTL15, PTGR2, PI4K2B, CNOT4, MIR574, TMED3, PKD2, ARMCX6,
NDUFB6, SRSF9, SLC25A39, RALGAPA1, DLL4, ZDHHC16, ATP2B4, JRK, IGHMBP2, NDUFB8, ZBED1, UBA3, KDR, LMTK2, NDUFA9, LRRC47, BEND3, LOC100630923, LOC283481, GINS1, ABHD10, SLC29A1, NOL6, USP10, METTL6,
LOC100289561, TRAFD1, CBFA2T3, KLHL9, TUBB2A, TYW1, NUP43, PLXNB2, PRR14, RNF8, FAM199X, SIN3B, SPATA20, FARP2, SEC22A, HSD17B10, COPS4, RRAGA, PPIE, ZBTB3, ZNF431, SDHA, KIAA0319L, GNPDA1, SDF2,
CHD9, OAZ2, MIR3610, ARMC1, ATP6V1C1, ARFGAP1, COMMD1, RCL1, KIF11, CEP131, SMIM8, MFSD2A, ZNF594, SLC25A16, IL32, ACO1, MEAF6, PURA, LRRC75B, MAP2K4, FAM168B, ANKRD13C, WFDC3, ADPRH, RAB5IF,
KIAA1143, RCHY1, ZNF354B, SPSB1, SCFD2, NUFIP1, ZNF621, PIH1D1, EXOSC4, GNPAT, GLTP, LOC147804, DDHD2, DDB1, RALGPS2, ZMYM1, CKLF, AMOTL1, ATF7IP2, NDUFB10, LSM11, STIM2, SAAL1, TCAIM, TMEM267,
AGFG1, DHCR24, SMAD1, PLCB3, TICAM1, PLEKHM3, PMEL, BRCA1, NUP93, SLC49A4, PAPOLG, ROCK2, EMC4, TMEM214, RAB4A, LOC144486, ZNF322, NMD3, CYB5B, CARINH, TK1, TNFSF13, POLR2G, HDDC3, IFI16,
GTF2F2, CEP104, TTC1, TOP2A, TBCE, DGCR2, HMGN2, ADCK2, SNX18, MYO9A, METTL3, BAIAP2, PCCA, NSL1, CCDC169-SOHLH2, SAP30L-AS1, ZNF26, PI4KA, CSTF3, RBM33, AFAP1L1, SLC7A6OS, TEX261, BBS4, PPP2R2A,
TRAPPC11, ARL4D, PDCD2L, ZNRF1, PBK, LOC100505549, SURF1, SLC7A6, HILPDA, EGFR, NPC1, LUZP1, ZFAND1, LONP2, CWC15, CCDC13, ZSCAN21, USP45, ZFYVE26, RPP30, MRPS26, TRIM38, ZNF500, CLTB, COA6,
GLIPR2, ENOX2, ENGASE, SNX13, TIPARP, IDH3B, CWF19L1, ZNF696, GET3, HSPA4, ZNF605, TBC1D25, SUPT5H, NUFIP2, RTF2, FRA10AC1, TMEM161B, NECAP1, DDX47, TUBGCP4, EAF1, TKFC, GEMIN5, ASCC2, CSNK1G1,
SESN2, PEDS1-UBE2V1, ERO1A, GPAM, ZNF626, FKBPL, ZC3HC1, ZC3H13, MRPL35, CAGE1, CCDC169, HIGD1A, AFF4, MTRF1L, AKAP17A, RABL2B, POLR1E, OAF, ESPL1, CCNO, LPGAT1, ZFP82, RPUSD2, MAFB, CDC50A,
STX16, LOC374443, MALSU1, WDR59, PRPF3, CD81, ACBD3, NDUFAF2, CCDC138, PRIM2, NLE1, GNA13, UBL7, NHLRC1, SPTLC1, UTP20, CCZ1B, L3MBTL2, RIDA, CALM1, AKAP10, RUVBL1, USP6NL, RPIA, VCF2,
LOC339803, NFKBID, GTF2H1, EXD2, AFG2A, ULBP2, MKRN2, ZC3H10, KLF12, PLPBP, ZNF765, GPATCH11, LDB1, ORMDL2, H6PD, ZNF501, APC, YTHDC2, NAGA, UGGT1, NDOR1, CCNE2, GTPBP10, GINS2, OXSM,
TUT7, DDX6, METTL18, CWC22, LRWD1, POLR1H, MRPL30, MRPL44, BCL3, ENTPD7, PINK1, EFCAB14, ASTE1, TOR1B, ADH5, HEBP2, MRPL20, SAR1A, FHOD1, MFN1, DNAJC18, IFT56, SAE1, SGTA, MCPH1,
TATDN2, CENPK, COMMD2, GALNT2, TIMM10B, VSIG10, GPS1, AP2M1, MGC72080, CPD, ATG16L1, ELOC, THOP1, MAP3K14, SSBP1, NDUFAF1, SAPCD2, GOLPH3L, KLHL6, PSMC1, CCDC28A, TOMM22, ARSG, ZNF530, GPAA1,
LRRC40, CKLF-CMTM1, GLIS3, UNC45A, IFT38, GINS4, PRPF18, LOC442421, ZNF3, ZNF281, ATXN1L, DCK, ETFDH, SAMM50, ZPR1, MAN1A1, ZRSR2, CPTP, RTRAF, SLC36A1, MTREX, MED28, CENPH, TMEM14A, TELO2,
FYCO1, MRPS10, ZW10, PEAK1, INPP5D, NSMCE3, POLR3A, MRPS21, SNX11, FAM124B, CYB5R4, NARS1, DPYD, GMPPB, EIF3K, UBE4A, TMCO6, NDUFAF5, MRFAP1L1, TMCO1, FANCE, PCYOX1L, MIS18A, SNAPC1, MIOS,
SKAP2, IFTAP, WTIP, SRM, GIMAP8, EFCAB6, MRPL21, SURF2, ACAP2, SMDT1, FBXO34, ACTR6, TBCD, TSPAN5, LOC146336, UBXN1, MYO6, NOM1, STX16-NPEPL1, PEDS1, PIGM, PEX14, SNRPA, COPS9, ALKBH1,
R3HDM4, RARS2, FTSJ1, CYRIB, SLC25A44, CPEB3, RAD21L1, DHX58, LDAH, TRMT6, ZNF846, LOC284751, GDAP2, TTF1, CSTB, C6orf52, RPS7, HROB, CERK, AFG3L1P, SPATA33, PAPSS1, EIF4H, FYRD1, PIGX,
PER1, POLQ, RB1CC1, GPSM2, CHERP, WDR91, PHLDA2, NIN, ACAD10, VDAC3, GLRX5, IDE, PROSER2, CSPP1, TOX4, DDI2, CNOT3, MFSD1, MRGBP, KLHL2, SNX4, UTP6, SMIM20, EIF4G3, UBTD2,
SAMSN1, TUBGCP6, SMIM10, EXO5, HPS1, POLE4, PAQR3, MCCC2, SYAP1, PCYT2, LRRC8A, ORC5, TMEM126A, TMEM250, ETFA, ZSWIM1, MRPS24, KLHL17, CILK1, VANGL1, ZNF253, MAML2, MAGOHB, MACROD1, DMAP1,
TXNL1, TAF4B, HIF1AN, TPST2, H3C13, LOC100506963, CDKN3, COX7C, CBLB, CFAP97, SYNJ1, FAM111B, LOC100289495, VPS11, PFKFB3, HIGD2B, SLC37A3, YKT6, UPF1, TIFA, UCK1, FANCI, SETDB1, C17orf75, TRMT10C,
BRMS1, TMEM70, CNOT10, BCL2L2, FAM227B, TP53BP2, PMS2P3, UBE3C, PPP1R7, PTPRK, ZNF346, TGS1, UBE3A, TWF2, GTF2H2C, PITPNA, VTRNA1-1, TMED7-TICAM2, CHCHD1, H2AZ1, VPS37C, PGM2, CCDC88C, METTL2B, GON4L,
ZNF252P, CDK1, NOSIP, VPS72, PAPOLA, IQCB1, HELQ, CCDC43, LBX2, NHERF1, RBM19, UBE2A, PSMD4, CRLS1, DPP7, ACAA2, BLTP3B, ERGIC3, NRROS, ELP1, ERCC3, PCSK5, PANK3, C5orf63, CXorf38,
ALDOC, RFT1, SPIN3, MNAT1, ATP5F1E, ATR, AK2, NANP, DENND4A, RRP15, SNX19, RAD18, FBXO24, MRPL49, DTYMK, ISCU, RPL23AP7, SARAF, SLC67A2, SLC25A36, GJA1, NUSAP1, SGO2, TEP1, BAG3,
LBH, CDR2, ZNF443, RTKN2, NELFB, BAZ1B, FSIP1, ATP5MK, SLC39A3, LOX, GFM2, TRIM59, RNASE1, CIAO3, MAN2B2, C6orf89, DDX12P, PRORSD1P, SPG21, CFAP20DC, RASD1, ZNF671, MECR, PLAAT3, CAMLG,
JPX, RTL8A, MIR3928, CDC73, GLI4, ATF1, LOC730102, PGBD1, ZNF773, APBA3, ZNF610, ARFGEF1, ZNF830, OSBPL11, PXDN, GNPTG, PES1, TMEM147, DHX36, BUD13, SMIM7, ZNF91, MED23, ZNF148, KCTD18,
SLC7A5P2, HSBP1, ZCCHC4, CDK2, RABEPK, METTL5, CNDP2, ZNF107, NSMF, TXLNGY, MRPL34, LOC389705, ARMCX1, PREP, MTF2, PGD, TIMMDC1, DDX23, NDUFAB1, GUSBP1, TMEM184C, PTPDC1, XRCC6, MAP1LC3B, LUC7L3,
KHDRBS1, OPA1, KCTD13, IFT81, ZNF271P, FKBP15, SUPT3H, SP140L, LOC100302640, RGL2, RFC3, ABHD18, DHX34, PRKRA, GLB1L, COA4, OSBPL7, MAPK1, RSAD1, RAB32, SLC35B3, HAUS5, VCF1, TRAIP, CSRNP1,
CEP78, PMVK, RFXAP, ZFP36, ZNF426, ZFP41, HELB, TTLL13, FAM234A, RFC5, DECR1, TAF9B, DGAT1, OAZ1, DFFB, COX14, CEBPZ, LINC01547, MIR611, CMTR1, JMJD7, EEFSEC, AOPEP, API5, ZCRB1,
MRPS14, M6PR, PEX26, WASL, TSR3, TAF13, SNAPC3, ATG12, ZNF502, ARMCX3, SENP5, SHKBP1, PPM1B, NTHL1, SNX5, FAM204A, PCYOX1, SS18L2, PPTC7, SNRNP48, CEP192, YJU2, ZNF14, PSMA6, GFOD3P,
CHMP6, NDUFA13, FSAF1, C1D, ABHD17A, KDM3A, MRM3, ARNT, KBTBD6, LRP10, SACK1D, RUSF1, RPTOR, FOXO3, LOC439994, ACLY, GON7, AAK1, LOC100505894, GPR176, KHSRP, LOC645212, SAP30BP, STEEP1, ARL14EP,
SLC66A2, UBA1, CCDC127, EFR3A, TMEM120A, TEX10, SLC35D2, TRMT61B, HLTF, EIF3M, ZNF691, STRIP2, PPM1F, RNF185, VASN, LOC100293516, POLR2K, ZNF296, CMAS, CD47, ATP6V0B, NUP133, UBA52, ARMCX4, ATP6V0A2,
C2CD4B, STOML1, TOP6BL, LACTB2, MED4, NGDN, SKIC8, MORC2-AS1, IPO13, NOP10, SLC25A33, MSH6, TMEM97, MCU, NME1, DDOST, RTL6, SPAST, STX18, JMJD7-PLA2G4B, TRNT1, ARF6, ZNF619, BBS1, POLR2J,
MRPL22, PYCR3, NOC3L, MAP3K13, SRSF11, GNPDA2, MED1, C11orf58, CDKAL1, GEMIN6, INTS6L, GOLGA4, SELENOS, POLR2F, CDADC1, CFAP251, TIMM17A, NEK10, XRCC3, DHRSX, G2E3, PHF20L1, AREL1, HNRNPA3, IL6ST,
ILF2, NEDD1, PYGL, SMG8, ACER3, LIN7C, PLBD2, TMEM131, OTUD6B, IFITM2, TOPBP1, CIB1, ZNF813, ABCC4, MAP2K3, UQCC6, ZNF440, TUFT1, ZNF582, VPS37B, TTPAL, ZFYVE27, FBF1, MRTFB, MCCC1,
IPO11, RNF2, VPS37D, C22orf23, MISO1, SOCS3, DNAJC13, NRDC, PSMA3, CTSD, CTDSPL2, KLHL7, UBE2S, NSUN3, SCRN3, CPSF4, FAF1, XRRA1, AP1B1, CHCHD2, ADCK5, DCP1A, ISG15, APMAP, SDSL,
LOC100507392, CSNK1G3, ABRAXAS2, ALAD, TFIP11, KIAA1586, SLC7A5, LOC401397, FLVCR1-DT, ZSCAN12, DHX38, ZNF234, CFAP298, TATDN3, CCDC34, PSMB6, CDC42EP5, CHMP2B, COL13A1, PLEKHG1, GPHRB, ARMCX2, PPA1, C5orf34, SPAG16,
IBA57, KDM5B, DIAPH1, CRYBB2P1, PSMA5, EIF5B, PDIA4, WASHC2A, GOSR1, CSK, ZDHHC6, ZNF784, PRMT3, CRLF3, LOC283335, GUF1, ZNF625, PROCR, FKTN, GPN3, MRPS15, RRP7BP, CCT6B, INTS12, TRIM11,
NLN, COPS2, ETNK1, LAMP1, RHOT2, MRPL55, ZNF408, ARF5, NOTCH2NLA, PRKX, DYNC1H1, HNRNPA1L2, PAK4, SIGMAR1, RNGTT, UBR1, CFAP53, ERCC5, ALG10B, ARFIP2, NFXL1, OGT, MED18, UBE2W, TBC1D15,
EPAS1, ALAS1, MRPS31, RBM34, ALKBH4, GOPC, LOC100288069, CEP83, TNKS2, ARL2BP, EOLA2, PPCS, CDC45, FASTKD5, LOC283922, NSUN6, TOP3B, ITGA10, FOS, PGAM1, DENR, DRC4, TMEM161A, SLC25A4, PIGY,
TXNDC9, ZDBF2, SMYD4, SPEF1, RTCA, USB1, TMEM177, SPATA7, GPCPD1, MCM3, CCDC121, LOC100131496, SLC9A6, FLJ30679, TBC1D13, GTF2H3, H2AC15, SNURF, TMEM171, ZNF593, LMAN2L, PYGM, PLEKHM1P1, ZNF132, GAK,
ZNF572, MIR3615, THAP5, RABGAP1, CHMP4B, METTL2A, TCTN1, NABP2, THOC2, MKNK1, MOCS2, RPS4Y1, SIRAL1, RBBP9, ZNF625-ZNF20, ENOSF1, NUDT16L1, CLOCK, EMC2, AAR2, SLC35G1, CALU, IQCC, ZNF707, ACTR5,
NUP85, CHUK, SRP14, SPRYD4, PNPO, AIRIM, LOC344595, NFAT5, TTC38, DCAF10, NCBP3, ZNF35, WASHC2C, AKAP9, KRABD4, ERF, COX8A, PSMD6, AKR1B1, RFPL3, MMS22L, TPRKB, LSM10, STXBP2, SZT2,
KPNA6, ITPRIPL1, GXYLT1, SLC19A1, SNF8, MIX23, SPATA2, HTATSF1, FAHD2A, PEBP1, SWT1, ZDHHC17, ZNF83, RBM17, ATP5PD, ARHGEF18, ZNF780B, ZNF577, HM13, ELP4, RLF, ZNF417, STAT2, MRPS27, TIPIN,
COMMD9, PAN3-AS1, GNAI3, HDAC3, MRM2, LINC00460, CUEDC1, ZFP62, MRPL33, RNASET2, ATP1A1-AS1, SUV39H1, CSTF2, PORCN, PIGL, LOC100288846, RPP25L, GUSBP4, H2BC4, TPK1, LOC730091, CENPE, DHX40, ZNHIT6, ACOX1,
PRDM4, PDZD11, H2AC25, NIPA2, RBM45, TSKU, RABGAP1L, ZNF684, THAP6, C1orf174, SMU1, ERCC8, ATP5MJ, HABP4, MTERF2, SBNO2, MMAB, LOC100506714, BUB1, MED16, DHX15, DTX3L, INTS5, CGRRF1, ATM,
UAP1, CYFIP1, RNF25, GAS2L3, ZNF761, ZSCAN16, QTRT1, UBA6, ATP5IF1, FASTKD4, RBM23, EPB41L3, GEN1, CDK5RAP2, SAYSD1, POLDIP2, BUB1B, SAT1, MCAT, COA3, TMEM14B, SHARPIN, MYLIP, WDR44, AGPAT4,
PRPF19, ZBTB49, UBE2D1, MAP3K8, RBM22, TOMM7, CASC2, TBC1D16, DCLRE1C, SCPEP1, CHAMP1, CALCRL, TCN2, TMED7, FBXL18, MICU3, CFAP68, TTC27, NKAPP1, SMG5, ARF3, DNAJC5, CYLD, SPDL1, PARK7,
CCDC85C, PPP1CB, TMEM203, PSIP1, DSCC1, TYW2, TET2, TAF11, CYTH3, PLXNA2, RAB31, LOC100505826, RTN3, POLR2C, IFI27, MIR320A, POLR2D, LOC285074, AKAP1, ZNF25, SLC2A8, SYNGR2, CIAO2B, AIMP2, PLCG1,
ZNF586, UPRT, H4C3, MRPL11, RARS1, VTRNA1-2, GTF2H2C_2, KXD1, LOC100506866, ARL6IP1, LIPT1, RNF144B, PARN, RAPH1, MARS1, LYAR, ABHD13, ALKBH3, LOC253039, OSBPL5, OLA1, CTNS, PILRB, CTU1, GTPBP4,
NPHP1
